Set: POLE
Species: Homo sapiens
Database: Enrichr library Transcription Factor PPIs
Set type: proteins that physically interact with the named protein or belong to its complex

Genes (18):
- POLE2 (DNA polymerase epsilon 2, accessory subunit)
- RAD17 (RAD17 checkpoint clamp loader component)
- SUMO1 (small ubiquitin like modifier 1)
- GINS4 (GINS complex subunit 4)
- POLA1 (DNA polymerase alpha 1, catalytic subunit)
- UBC (ubiquitin C)
- PRIM1 (DNA primase subunit 1)
- MDM2 (MDM2 proto-oncogene)
- POLE4 (DNA polymerase epsilon 4, accessory subunit)
- WHR1 (winged helix repair factor 1)
- SIRT7 (sirtuin 7)
- NEDD8 (NEDD8 ubiquitin like modifier)
- MYC (MYC proto-oncogene, bHLH transcription factor)
- POLE3 (DNA polymerase epsilon 3, accessory subunit)
- XRCC5 (X-ray repair cross complementing 5)
- TIMELESS (timeless circadian regulator)
- TOPBP1 (DNA topoisomerase II binding protein 1)
- PCNA (proliferating cell nuclear antigen)
